# regulation of saliva secretion

Organism: Bos taurus
Source: Gene Ontology annotations
Aspect: biological process
Evidence codes: IEA electronic annotation; ISS sequence or structural similarity

Any process that modulates the frequency, rate or extent of the regulated release of saliva from a cell or a tissue.

Genes annotated directly (2):
- FGF10 (fibroblast growth factor 10): involved in, IEA
- OPRK1 (opioid receptor kappa 1): involved in, ISS

Further genes annotated to more specific terms (5):
A0AAF6YHR7, AQP1, NEUROG1, PPP3CA, TIFAB

Identifier: GO:0046877
Parent terms: is a regulation of digestive system process; is a regulation of body fluid levels; is a regulation of secretion
Regulates: regulates saliva secretion
Child terms with annotated genes: positive regulation of saliva secretion (3); negative regulation of saliva secretion (2)
